Relations of Homo sapiens TTC1 in MSigDB transcription factor motif sets, through Pathway Commons

TTC1 has its expression controlled by JUN; NFE2; NFE2L2; STAT1.